Set: SMAD2-18955504-HaCaT-human
Species: Homo sapiens
Database: Harmonizome dataset ChEA Transcription Factor Binding Site Profiles
Study: PMID:18955504
Set type: transcription factor binding site profile
Association: gene-transcription factor binding site profile associations from low-throughput or high-throughput transcription factor functional studies
Measurement: association by data aggregation

Genes (1854):
LAMB3, GLS, TUBB, EGFL8, NMD3, RPAIN, SYNPO, RNH1, P2RY2, EIF3J, THRA, VPS37D, MAZ, SLC7A1, C1orf116, IRF2BPL, TPM3, PMS2P1, HSPE1, RIN2, GPR39, SERTAD2, RAD1, CRYGN, GADD45B,
PCDHGA1, CHRM5, SERPINB2, RAP2A, BROX, LRRC28, CSNK1G3, RBM25, ITGAV, TRAF7, SESTD1, E2F8, NXT1, DKFZP547B139, LAMA5, SH3GL1P2, PRDX6, ZNF608, SLC4A2, TYRO3P, DRAP1, REV3L, GSDME, H2AX, SPRED2,
ANXA3, ARHGEF18, AKT1S1, HOXA2, ZNFX1, CHPF2, SWAP70, CIMAP1C, RHBDD1, NHLRC2, UBC, CLIP2, NEDD4, ARL14, MARVELD1, RPS27L, FUBP3, CCN1, REV1, RPLP2, ZDHHC5, CFLAR, LRRC37BP1, FAU, PISD,
SH3RF1, SAMD1, POLG, CIRBP, PLEKHA8, DENND2B, H2AC7, KLF10, SLC39A13, FAT2, MAFK, ZBTB1, PRR3, VPS37B, IFT122, CHRNA9, ABCC1, SPTLC3, ALG2, GTF2I, FAT4, EZR, KAT6A, TRIM26, CEMIP2,
NAV2, TRIM50, ANKRD28, KRT33A, HOMER1, TBC1D15, TNFRSF10B, MTURN, SNRPE, NEGR1, PHIP, DGKD, CGB3, ORMDL3, PCDHGA7, CALHM3, PMEPA1, PSMC2, ABCF1, METTL17, ACOX1, RWDD1, RAP2B, GUK1, CAV1,
H2BC11, AP1S2, TGM2, FRMD8, SMPD1, KCNJ15, NDUFB2, EPHA2, CRYBG2, VSNL1, NDFIP2, MRPS18B, SUPT16H, ACAA2, GPN1, RABGAP1L, OR2A20P, TRIM8, NDE1, ST3GAL4, NET1, HOXA3, IFRD1, RHOC, LOC338620,
IL6R, WDR81, SERPINB5, CDC42BPG, ACAD9, RASAL2, KRT14, LDHAL6A, GIMAP6, GIMAP4, UBE2R2, ADAM19, CARNMT1, DCAF11, FZR1, BLCAP, PCDHGC4, PLEKHH2, PTPRS, NDRG1, ANO1, INIP, MTHFR, RGS12, CATSPER2P1,
SLC7A5, PIWIL1, PLA2G6, PKP1, ZNF326, TPRA1, F11R, DHFR2, NUSAP1, LPXN, GOLIM4, IGFBP3, SGPL1, SPTLC2, GLRX2, ZFP91, GKN1, EPS8, SIAH2, CWC27, NT5E, ARID4A, MFN2, CHD9, XDH,
TMEM95, EEF2KMT, F8, ZBP1, ZNF341, CDC45, MS4A7, PLEC, NQO2, CAP2, EMC6, COA8, PRMT2IP, ZNF143, SMPD4, IKBKG, UTRN, NBPF15, ZBED5, ASH2L, COPS8, NID2, CCP110, UBE2D1, C9orf78,
PCDHGA8, CNOT12, SOS2, ABCA5, ZC3H12A, YY1, RAB38, ANO8, TRAK1, SGMS1, STK40, PTP4A1, SLC50A1, TMEM45B, COL18A1-AS1, MRE11, GPC1, EFNA1, NTN1, SH2D3A, FAM184A, WNT2B, KIR2DS4, TMED8, VPS37C,
NFX1, IVL, BFSP1, SMYD2, PTPRK, CAST, SUGCT, MATR3, AMOTL2, METAP2, BTG1, IRX5, WASH3P, CCDC191, NRL, UGT1A7, RELT, C10orf67, SFT2D2, BCAT1, NME2, TES, PCDHGA10, ZNHIT2, TRIM56,
GSTZ1, TUBA1A, CHST6, SERF1A, RNF152, GPRC5A, RHOU, PTS, XIAP, TACSTD2, OLR1, TUT1, DDC, HMGB4, S100P, HELZ, GALNT11, MAB21L4, TBC1D17, MAPRE2, GET4, HSPA4L, ZNRF2, PTPRB, PRKN,
FYB1, BLOC1S2, GUSBP15, SPAG9, STYX, NOS3, NPSA, MEX3B, PLB1, GIMAP7, MMP13, ATG9B, UGT1A8, FAF2, SIK2, ADGRF4, SRY, UBL3, ITSN2, KMT5B, ST7, GSPT1, PLEKHA8P1, PSMB7, SULT1A4,
PTMA, SVIL, TMEM268, NEK8, LRP1, UBQLN1, CXXC5, MDFI, SRI, TBX3, URB2, TUFT1, KRT16, GUSBP2, RIMBP3B, GPNMB, AFAP1L2, SERINC2, MVP, SMOX, PCDHGC5, LRRC37B, HTR1D, H3C12, TNFRSF12A,
SLC3A2, FASTK, SMAD1, DLG4, TBC1D13, QKI, TMEM105, HOXC6, HOXA7, KNSTRN, DNAJC16, IL4I1, PMS2P5, ARID1A, CLDN4, AGTPBP1, MRPL2, RIMBP3C, NPM3, APOBEC3C, TMEFF1, GPAT3, LILRB1, MBOAT2, CCL2,
LGALS8, P2RY14, SMARCD3, TLCD1, ARHGAP22, KIAA0753, HROB, KRT76, SLC16A1, NR1D1, CAPNS1, CDK3, GNA15, CCN2, CNN2, ADK, NHS, ENO3, PLAU, ELP1, ANLN, MBNL1, HIBCH, IL1RN, RDH11,
UBE2Q2, KRT7, PPM1J, RNF103, DIDO1, CFAP263, SUCO, WDR89, CREB3, EIF1B, BICD1, MAN1B1, EDN1, MEF2A, NPC1L1, ARHGEF5, ARHGAP21, RTN4, TRIM6-TRIM34, PRKRIP1, TPD52, KLRC2, EXT1, PRKAB2, XRCC2,
HSPBAP1, KIR3DL1, PLEKHA4, SLC9D1, SNAI2, LMO4, ANKS6, CLCN6, PLXNA2, NR4A3, SPDYE1, MMRN2, SLC19A2, RASA2, CYFIP2, CYP2A13, PDCD6, CREB1, POMT2, MC1R, CYP2B6, HERPUD2, RABL2A, CD109, THBD,
NFE2L1, FRMD6, POLR2J4, ATAT1, BBC3, INPP5A, CDC14C, TAGLN2, H2BC14, ZBTB25, NBPF9, DNAJB2, CNIH1, ERRFI1, CREG2, PAFAH1B1, FAM217B, MPLKIP, DKFZP451A211, PCDHGA12, ITGA3, RHOF, DTX2P1-UPK3BP1-PMS2P11, ASB2, IL1R2,
IL18, PPIP5K2, STARD4, CSMD2, NADK, PLEKHA1, SRSF7, FOXC1, DST, RBKS, CDCA4, ISY1, DSC2, TMX2, TXNRD1, LDHA, ARHGAP11A, ATP1B3, CYP2E1, PLP2, TLN1, SBDS, TEFM, TGIF1, CLCN3,
BUD23, RANGAP1, CDH13, GCLM, KIR2DL5B, SUFU, IER3, SERPINB7, CPA4, TAAR1, GAS6, HSPB8, WDR31, GATA2, PARP8, ARFGAP3, EMP1, LIN54, CLDN1, EGFR, RNF144B, LILRB4, MAP3K14, LTBP2, MOB3B,
DIP2C, MYO15A, MISP, CEMIP, ALX4, MCFD2, SMG9, HEATR4, ACADSB, RANBP2, SNCG, FLJ16124, MYO5B, MAP3K9, SIRPB2, DGCR6, AFDN, VWCE, SLC39A9, MYL10, YARS2, PHF21A, PIP5K1A, TSKU, RYK,
PDE4D, LOC554174, PALS1, NGF, AFG3L2, COL18A1, KRT80, HAUS4, SQOR, CHD3, TINAGL1, NUDT18, PCDHGA4, OSGIN2, ANKRD7, AKR1C2, RHOD, H2BC12, BABAM2, CDK18, MBD4, MXRA7, CASZ1, TAF5L, EIF1,
ADAMTS6, KIFC3, FGF1, IDI1, CSRNP1, ARK2C, SGCZ, EED, AHR, PDAP1, TLCD3A, EFCAB12, AKR1C1, TNC, B3GNT3, MGC20647, MDM2, LIMCH1, SLC38A2, LYPD1, KRT72, PLA2G2E, MBTD1, B3GALNT2, AGAP3,
WBP4, NEBL, SYK, AHNAK, TFAP2A, PPP2R2D, GIMAP5, FOLR3, BHLHE40, SLC12A3, ARID2, PSMD14, ARID1B, MIA2, OGT, ABITRAM, NUCKS1, CAPN15, FERMT1, PCDHGA5, PC, PRR34, MYO1G, KLF6, AVEN,
RNF146, UBR7, LAD1, TMEM259, NAMPT, HNRNPU, SAMSN1, PTGER1, SUMO2, RASA4, PGLS, GARIN2, STAG3L2, SHLD2, PCDHGB5, C2CD4A, MAL2, GOLM2, NBPF12, TMUB1, LUZP2, PCDHGB8P, ZNF592, ANXA4, BCAR3,
SULF2, CHD1, GIMAP2, SHC3, ELK4, GPR21, GADD45A, MZT2B, GATA3, DENND2C, JMJD1C, PTPN21, TRA2B, NFKB1, COP1, PSCA, PARPBP, SMAD3, ADGRG1, IVNS1ABP, GTF2E2, ANKRD2, NUP62, BAIAP2, ARHGAP12,
SH2D4A, GSG1, ALDH4A1, POLR3E, HLA-E, GIMAP1, BSPRY, TALDO1, MCUB, CTBS, RAD18, CTNNB1, PAWR, PNP, SAMD9, TMEM176B, SLC7A5P2, PHF13, APP, PPP3CA, SCRN1, UPP1, NPC1, STX10, UGT1A5,
THOC6, TNFSF18, PCDH1, COTL1, IRF6, PAN3, MMP10, TMEM176A, AEN, PRKCH, SMG7, VDAC2, BCL9L, RCSD1, KRT6C, RTKN2, TBX19, PHLDB2, TXN, KDM3A, SLC30A7, CCDC181, PEX13, MESD, COL12A1,
MTMR1, ZC3H7A, PML, PHLPP1, LGALS3, QSOX1, CCNB2, CLDN6, FKBP2, FEM1B, CLU, TECR, TBL1XR1, NUP88, CNOT1, PLS3, TBK1, SNX7, RDX, FBXL18, TOP2B, ARHGEF3, PIK3C2B, DUSP10, ALG3,
B3GNT5, DTL, LOC284912, POLR1G, RAB27B, AKIP1, PKM, ITGB8, CTSV, FLOT1, ABCB8, TMEM270, HECTD1, DEPDC7, VIM, EFL1, POLR2J, GTF2IP1, ATOH7, FADD, FCHO2, GTF2H1, PDE10A, FAR1, H2AJ,
PLD1, DHRS3, PCDHGA9, BCL10, ADGRF2P, PRSS23, SREK1IP1, KRT74, UGT1A9, TMEM245, PFN1, KRT17, VPS35L, MEAK7, MCL1, KCNK15, AIFM1, KRT79, BBOX1, TTBK2, SMAD6, ELK3, TRAF3IP2, RHEB, SERTAD3,
GRHL2, CGN, ANKRD49, SPCS2, GALNTL5, MOAP1, POLR1D, KMT5C, ZNF365, RMC1, TRIM78P, CELA3B, HOXC8, KLF4, TRAPPC3, FOXQ1, LINC02915, ATOSA, FAS, STK17A, CALCR, DCPH1, PHLDA2, NAA40, FANK1,
KLC3, ANXA2, TAX1BP3, PHF19, CAMKK1, LIMK1, ACAP1, RABEP1, LRATD2, KCNH2, SPATA1, AGGF1, CIPC, LAT2, SEC61B, TIMM10, CREB5, SLC47A2, PUM1, CLSTN1, SFXN4, RIOK3, MLLT10, BAZ1B, CD36,
PRRG4, RNF169, LRP11, RXRB, RHCG, BRD2, ECH1, ALOXE3, LIMK2, EIF4G2, PPP1R12B, RNF168, HBEGF, YOD1, GIMAP8, GSN, C1QBP, IL38, DEDD, ATP6V1E1, HABP4, CDK11B, PRDM10-DT, SNX5, TOR1AIP1,
BMP2K, HIP1R, USP3, KBTBD2, KPNA4, TPM4, CHMP3, SLC35D1, GSS, TYRO3, PCDHGB3, EHF, EIF3A, MAGI1, CASP1, CFAP68, MB21D2, PRSS22, PLEKHF1, WWC1, NDFIP1, MYO10, TNFRSF1A, KRTAP4-11, PCDHGA3,
PSEN1, HOXD11, CDC42EP3, GOLGA6B, ADGRG6, TMED10, BUD31, CLIP1, TOB1, RDH16, TSPAN15, PFKFB2, GPR87, KCNK1, DLGAP1, WSB1, GLIPR1L1, SLC4A11, ZSCAN25, ASB5, POLD4, JUP, GLI2, TSPAN18, MGST3,
FBXW4P1, TNPO1, KPNA1, NEK6, UCHL5, KBTBD6, STAM2, SLC31A2, HIC2, RASEF, ZNF165, MORF4L1, TRIM25, SLC35F2, USPL1, UGT1A4, CDC6, OSBPL1A, SAAL1, KLRD1, TMEM107, DCST2, PLEK2, PNPLA2, MPZL1,
TTL, OPN3, HEATR1, TGIF2, UPK1B, RGPD6, ALKBH4, BAIAP2L1, SARAF, FKBP1A, DKK3, KRT19, IL7R, NEDD4L, SLC25A28, MKKS, FUNDC2, MAPK8, H4C15, MSANTD3, FBXO32, LOC541473, HDGF, ARSB, CAP1,
IRX4, NDST1, DDX5, DIRAS3, C3orf52, DIP2C-AS1, SNHG3, PICALM, HSDL2, RCC1L, WEE1, HS3ST2, LOXL4, ATG16L1, PPM1A, CLK4, ADRM1, H3-7, BEND6, REEP5, ARTN, NCLN, MIB1, NOTCH2NLA, CYP26B1,
SCD, CEP57, ANGPTL4, MELTF, CATSPER2, CD55, BCR, OLFML2A, EPB42, GBA1, QTRT2, LRRC61, BACH1, FAM107B, RBPJ, SKIL, ULBP3, FRK, MYH13, PARP4, RASGRF1, LEO1, TRAM1, PHLDB1, HOXC5,
AQP3, LRCH1, AGR2, INA, TMEM80, ACTN1, CAMK1G, ADGRF1, TUBA1C, SLX4IP, ABL2, NSUN3, TRIM32, KIAA0513, GUSBP1, CCPG1, SMC2, EID3, ZDHHC3, AMOTL1, SDK1, PRKAG2, LAMC2, ACYP1, DUSP6,
EXTL2, PCDHGA6, CTSB, ASB10, WWTR1, PCDHGA11, EPN2, LRRC57, VCPIP1, CLDN14, ABHD11, SEMA3C, NME7, DNAJC30, TBC1D2, SLC25A12, RPL4, TOR3A, HSPA5, MBOAT1, ORC6, ECE2, DPP8, RFK, NAA50,
KLC1, ARRDC1, STON2, MET, SPATA12, SUCLA2, IL1A, LRTOMT, SPTBN1, MAP1B, CCDC88B, RO60, PTGES, HOXA4, PDLIM2, XRCC3, TGFB2, UST, LAMC1, ADAM9, XRRA1, SOST, STOM, ANKRD10, THAP9,
PRXL2A, RIPK4, OIP5, MCU, SLC20A1, ATP6V1D, ENAH, SLX1B, LDOC1, PXN, SIGIRR, SPINK1, VPS36, SELENOH, ZFAND5, LAPTM5, MTFP1, ZNF703, NOTCH2, ENC1, VPS13B, MS4A6E, C1orf21, DTNB, PRRT2,
ZNF362, ATG13, KIR2DS1, ATG16L2, REPIN1, PLAG1, ANKRD1, GBA1LP, PKP2, ZFP36L1, GNG12, GTPBP3, TUBB2A, SH3PXD2A, EDIL3, ANTXR2, MAP3K4, DDA1, STRC, BTG2, S100A10, RAB4A, ZWILCH, H2AC18, CUEDC1,
SLC36A2, PTPRF, PCK2, FZD9, ZNG1E, GTF2IRD1, ERAP1, LGALS9, TRIM34, ST20, AGPS, FOSL2, IWS1, PNMA1, ZNF148, SERPINB8, PALM2AKAP2, DENND3, VCL, SLC25A45, FOXO3, RPL37, SRSF3, RIN3, HCAR3,
VTI1B, SFN, FAP, UTP25, WDR18, DAB2IP, F3, RNF11, SUSD6, EIF4E, ANXA1, THADA, ACTB, WASF2, IRAG2, CLTRN, KLF7, ADRA1B, SPECC1, CMIP, PPA1, SNX16, RIMBP3, TSPAN5, MYC,
PLCXD2, AJUBA, SYTL2, TBL2, FGD3, MASTL, PLOD2, LPAR5, BRMS1L, H2BC13, MED28, CRACR2B, NSUN5, COL4A1, SLC35E2A, DNM1L, PRDX1, ID3, MYOF, NCOA7, DACT1, HNRNPUL1, ANXA11, FSTL3, DNAH5,
SETBP1, F2, BMPR2, OR7C1, KRT37, SFSWAP, RRP15, ILF2, SEC14L2, ACOT2, TJP2, CD151, MTUS1, PUS10, COBLL1, EPB41L4A-AS1, PRSS54, CDC14B, SALL4, RAB40C, DOCK5, PPP1R15A, PMAIP1, PTHLH, CHCHD7,
NUB1, HERC4, DNAJC25, CLDN7, GTF3C5, SLC12A8, CELF5, FNTB, LSM8, DAPP1, TFAP2C, BMS1, TMEM52B, TMBIM1, GTF2A1, KIR2DS3, ESRP2, ST6GALNAC4, CTNNAL1, MGME1, COL17A1, DSG4, CAVIN3, FLJ13773, SNORA74A,
LRFN4, RHOJ, RAD9A, PDE4DIP, KANK4, ZNG1A, NAB2, CBL, CTPS1, RPS18P1, ITGA2, KANK1, SIGLEC11, LOC644090, ITPKC, MARF1, GRHL3, UFD1, MRPL49, KRT5, ATP2C1, UGT1A3, HSPB1, GPD2, NAIP,
GSE1, CNTNAP3, TIPARP, OGFRL1, C9orf163, DDIT4, RTTN, RP1L1, OSBPL3, DYRK1A, CEP350, COX8C, LDHC, TMOD3, LIMA1, LINC00869, EPB41L4A, RNF212, JPT1, CCDC198, BNC1, ARRDC4, GREB1, CASP9, MTHFS,
CFLAR-AS1, WASH2P, LSM10, PALD1, PPP1R13L, OR2A9P, CDCA7L, G3BP1, AVPI1, GNG5, ST20-AS1, NIT2, CXCL6, PCDHGB7, NUDCD3, MAX, PCDHGB1, TMEM87A, KRT15, DCLRE1B, PITPNM2, TRUB2, EIF2S1, YAP1, RBMS3,
RASSF5, COQ2, IER5, RUNX1-IT1, GABPB2, RAPGEF1, RABGAP1, TMTC3, RBBP5, ALCAM, ARNT2, ADIRF, SFR1, SAV1, MT2A, ITGBL1, SSBP3, POC1B, RNPEPL1, TIAM2, PURB, GLUD2, PAGR1, TM2D2, ZBED2,
UHRF1, AFG2B, TTC7A, HCFC1R1, TADA1, BIRC3, SMURF1, CD59, NME1, AP4B1, DNAJC2, LRIG3, FURIN, SPMIP3, CDV3, ATXN1, KRT8, POGZ, DENND4A, HOXA9, METTL27, TGFA, MAPK6, MAP2K3, TM4SF1,
CAPS2, ZNF367, NSFL1C, DENR, SMN2, SCYL3, NCEH1, POLR2J3, BCL2L11, CSTF2T, NFIL3, MAML2, DDX39A, ABL1, TRIM6, ARID5A, ZNF462, PMVK, STX1A, ZNF408, PAFAH1B2, CAPN3, PTBP3, ID1, SOX12,
CCM2L, BTBD7, RARB, SETD6, ACADVL, LOC613037, VPS13C, HNRNPA2B1, F2RL1, WDR37, FHOD1, LTBP3, BLZF1, IL33R, ALKBH5, TSPAN4, TSC22D1, KRT78, TYW1, CDR2L, KYNU, MDC1, YWHAQ, COQ8B, DSG2,
IKZF5, THEMIS, GRAP, PMS2P2, ACP3, GIP, ABCB6, UACA, SLC8A1, ZNF33A, MMP9, STK10, CDK5, SLC7A6, SUSD1, JUNB, KMT2C, HOXC9, ACTR3B, THBS1, OSBPL7, RABL2B, USP20, CHMP4B, TSC22D2,
CKMT1B, TCF4, ARID3B, FUBP1, LINC00472, RCC2, SERTAD4, KRT71, EXT2, RAPH1, INTS7, ABLIM1, SMG1, TUT4, MAGI3, PDLIM1, PRNP, CTSZ, CORO1C, SH3RF2, FST, ARL4A, CDYL, ABHD2, HNRNPH3,
AMELX, MBNL2, ETFA, FAM76B, ARHGEF10, HNRNPH1, SUN1, TJP1, SCNN1A, CAND1, GIN1, HOXA5, CPNE2, DNAJC9, SPRED1, CBX3, SOCS6, YARS1, GNB5, LOC441454, IFNGR1, PTK2, BCL7B, MARK3, FLJ12825,
SERPINB13, KRT9, TAX1BP1, YME1L1, SMAD7, TRDMT1, NLRP1, ERH, LRRC8A, SPIN1, MICALL2, DEAF1, LNPEP, MYH9, VPS35, STRN, LILRA1, GID8, SLC1A3, SKAP2, GTF2H2, ZNF775, LYPD3, H2BC3, SIN3A,
APOO, EDAR, ACTR5, CERK, DENND1B, CIZ1, ANXA2R, NFKBIA, MOB4, H2AZ2, ATF3, ITPRIP, PACSIN3, IDE, TCEA1, ATG12, MICALL1, AKAP13, ANKMY1, PCDHGB4, CPSF6, AFG3L1P, CLTC, S100PBP, RCC1,
KDSR, ST6GAL2, CDKN1A, DMTF1, EPS8L1, ARHGDIB, EXOC3L2, H3-3B, PPP2R5C, HOXA10, RFC2, SAT1, HSP90AB1, PRR15, DSTN, ASCL2, TLE1, NPTN, EIF4A2, POLE3, STARD13, INSIG2, CLCF1, PTPRU, C8orf74,
KLRC3, SLC7A8, BTBD10, CTDSPL2, CBX6, IFNK, CHML, BMF, TMEM87B, SLC37A2, HOXC4, KIAA0040, SLC9A1, PIM1, CCDC121, NMRK1, CTPS2, CRY1, PCBP1, FOSL1, SMURF2, COL7A1, ASIC3, CALM3, IGF1R,
AP4E1, AZIN1, ZBTB6, CD44, FGD2, BRIX1, TFPI2, PAK6, TUBB6, RARRES2, PCDHGA2, RPL3, LINC01555, CALD1, MITF, KDM5B, RMND1, TNFAIP8, APOBEC3D, MIPOL1, MFSD12, UGT1A1, PARP1, RPL32P3, PRDM10,
ADPRHL1, XKR7, BOLA2, NOCT, CPOX, RUNX1, ZBED10P, HES1, CFAP45, C4orf36, LIF, FNBP1, MNT, KIR2DS5, MTMR11, ALDH3A1, FAM53B, TEDC1, DNAJC18, ELL2, SLC6A15, AP3S1, PPIP5K1, DSP, SNAP23,
SYNE2, ARRB2, MS4A14, DNAJC3, OVOL1, ACTR1A, GABARAPL1, WNT9A, NIBAN2, MAP3K8, SMIM3, KLRC1, SREBF1, TGFBI, FADS1, PCDHGB6, MCF2L2, IL4R, FCHSD2, GUSBP4, SOAT1, ABCC11, SDR16C5, DSG3, DCUN1D2,
S1PR4, PRRT1, GDE1, SLC25A24, RDH13, GANC, S100A2, RMI1, AIDA, KCTD3, ANXA8L1, GLRX3, H2AC17, TMPRSS4, KCTD1, ETS2, MALAT1, CCNL1, SPTB, NUP42, ZNF335, SERPIND1, KLC4, UGT1A10, KRT13,
STX6, EGR2, SLC26A5, SLC33A1, MPZL2, LOC401317, NBPF17P, VOPP1, ZMYND8, ZBTB26, RIN1, RCBTB1, TLNRD1, ZFAS1, WDFY3, SHTN1, TNFSF15, HOXA11, RING1, PPP2R5A, KCNN4, DUSP14, H2AC8, TEX12, ST3GAL5,
AKIRIN2, ARHGAP6, C9orf43, DSE, PSPC1, GDI2, SLC49A4, FAM86C1P, LNX2, CYP2B7P, DNTTIP2, FADS2, KCNG3, EREG, EHD1, ATAD2, VPS18, BORCS6, DIS3L, TTC23, GTF2IRD2B, FOXA1, KLF3, FAM20A, CXCR5,
HMCN2, PPP1R3D, MYLK, IL24, GNA11, CEP95, TUBB2B, HOXA6, SACK1A, PTGFRN, TRIM55, ABCF2, NANP, PERP, LOC541472, FHL2, BHLHE41, MYORG, KRT6A, NUP37, INO80C, ITGB1, NUMA1, DCLRE1A, HMGN2,
YWHAZ, ARHGAP32, HNRNPK, CCDC88A, BAZ2B, CCDC14, RSPRY1, SPON2, EFNA5, UGT1A6, DHX32, KLK6, CTNND1, MALT1, CCDC50, EIF4H, EGLN1, MED19, ATP6V1A, ABR, SERPINE1, UBALD1, PBLD, ZW10, CRIM1,
CRABP2, JARID2, UAP1, MYH11, TMEM170A, PCDHGB2, ADM, LYSET, COQ4, TNK2, ELN, ST7-OT4, KRT6B, RPL24, ETS1, OSTF1, IRF2BP2, GAD1, RGS3, CYP27C1, TMPRSS11D, UNC79, DHRS12, RHOBTB3, DDAH1,
HSP90AA1, WDR86, LRRC37A5P, CLDN3
